microRNA set: Ser-tRNA(Ala) hydrolase activity (GO:0002196)
Species: Homo sapiens
Database: miEAA, GO Annotations indirect mature

microRNAs (10):
hsa-miR-744-5p hsa-miR-615-3p hsa-miR-193b-3p hsa-miR-296-3p hsa-miR-331-3p hsa-miR-124-3p hsa-miR-324-5p hsa-let-7b-5p hsa-miR-766-3p hsa-miR-484
